Organism: Mus musculus
Source: Alliance of Genome Resources disease annotations
Evidence codes: IEA electronic annotation

Associated genes (1):
- Sgsh (N-sulfoglucosamine sulfohydrolase (sulfamidase)): implicated via orthology, IEA based on SGSH (Hsa), Sgsh (Dme), sgsh (Dre)

Disease: mucopolysaccharidosis type IIIA
A mucopolysaccharidosis III characterized by severe clinical manifestation and earlier age of onset compared to other forms of mucopolysaccharidosis III that has material basis in homozygous or compound heterozygous mutation in the SGSH gene on chromosome 17q25.3.
Identifier: DOID:0111395
Synonyms: heparan sulfamidase deficiency; MPS 3 A; MPS3A; MPS III A; MPS IIIA; MPSIIIA
Parent terms: is a autosomal recessive disease; is a mucopolysaccharidosis III
